# positive regulation of vasculature development

Organism: Bos taurus
Source: Gene Ontology annotations
Aspect: biological process
Evidence codes: IEA electronic annotation

Any process that activates or increases the frequency, rate or extent of vasculature development.

Genes annotated directly (2):
- CXCR4 (C-X-C motif chemokine receptor 4): involved in, IEA
- TGFB1 (transforming growth factor beta 1): involved in, IEA

Further genes annotated to more specific terms (88):
- A0AAF6YHR7
- AAMP (angio associated migratory cell protein)
- ABL1 (ABL proto-oncogene 1, non-receptor tyrosine kinase)
- AGGF1 (angiogenic factor with G-patch and FHA domains 1)
- AGO2 (argonaute RISC catalytic component 2)
- ANGPT4 (angiopoietin 4)
- AQP1 (aquaporin 1)
- BRCA1 (BRCA1 DNA repair associated)
- BTG1 (BTG anti-proliferation factor 1)
- C3 (complement C3)
- C5 (complement C5)
- CCBE1 (collagen and calcium binding EGF domains 1)
- CCL11 (chemokine (C-C motif) ligand 11)
- CCR3 (C-C motif chemokine receptor 3)
- CD34 (CD34 molecule)
- CD40 (CD40 molecule)
- CDH5 (cadherin 5)
- CHI3L1 (chitinase 3 like 1)
- CHRNA7 (cholinergic receptor, nicotinic, alpha 7)
- CXCL8 (C-X-C motif chemokine ligand 8)
- CXCR3 (C-X-C motif chemokine receptor 3)
- CYP1B1 (cytochrome P450 family 1 subfamily B member 1)
- DLL1 (delta like canonical Notch ligand 1)
- EMC10 (ER membrane protein complex subunit 10)
- EMILIN1 (elastin microfibril interfacer 1)
- EMILIN2 (elastin microfibril interfacer 2)
- EMP2 (epithelial membrane protein 2)
- ETS1 (ETS proto-oncogene 1, transcription factor)
- F3 (coagulation factor III, tissue factor)
- FGF1 (fibroblast growth factor 1)
- FGF18 (fibroblast growth factor 18)
- FGF2 (fibroblast growth factor 2)
- FLT1 (fms related receptor tyrosine kinase 1)
- FOXC2 (forkhead box C2)
- FUT1 (fucosyltransferase 1)
- GATA2 (GATA binding protein 2)
- GATA4 (GATA binding protein 4)
- GATA6 (GATA binding protein 6)
- GDF2 (growth differentiation factor 2)
- GREM1 (gremlin 1, DAN family BMP antagonist)
- GRN (granulin precursor)
- HIF1A (hypoxia inducible factor 1 subunit alpha)
- HIPK2 (homeodomain interacting protein kinase 2)
- HK2 (hexokinase 2)
- HMOX1 (heme oxygenase 1)
- HSPB1 (heat shock protein family B (small) member 1)
- HSPB6 (heat shock protein family B (small) member 6)
- HYAL1 (hyaluronidase 1)
- IL10 (interleukin 10)
- IL1B (interleukin 1 beta)
- ITGA5 (integrin subunit alpha 5)
- ITGB8 (integrin subunit beta 8)
- JMJD8 (jumonji domain containing 8)
- JUP (junction plakoglobin)
- KDR (kinase insert domain receptor)
- KLF4 (KLF transcription factor 4)
- LRG1 (leucine rich alpha-2-glycoprotein 1)
- MTDH (metadherin)
- MYDGF (myeloid derived growth factor)
- NODAL (nodal growth differentiation factor)
- PAK4 (p21 (RAC1) activated kinase 4)
- PDPK1 (3-phosphoinositide dependent protein kinase 1)
- PIK3R6 (phosphoinositide-3-kinase regulatory subunit 6)
- PKM (pyruvate kinase M1/2)
- PLCG1 (phospholipase C gamma 1)
- PRKCA (protein kinase C alpha)
- PRKCB (protein kinase C beta)
- PRKD1 (protein kinase D1)
- PRKD2 (protein kinase D2)
- PTGIS (prostaglandin I2 synthase)
- PTK2B (protein tyrosine kinase 2 beta)
- RAPGEF3 (Rap guanine nucleotide exchange factor 3)
- RHOB (ras homolog family member B)
- SIRT1 (sirtuin 1)
- SIRT6 (sirtuin 6)
- SMAD1 (SMAD family member 1)
- SMOC2 (SPARC related modular calcium binding 2)
- SP1 (Sp1 transcription factor)
- TEK (TEK receptor tyrosine kinase)
- TGM2 (transglutaminase 2)
- THBS1 (thrombospondin 1)
- TIE1 (tyrosine kinase with immunoglobulin like and EGF like domains 1)
- TLR3 (toll like receptor 3)
- TMIGD2 (transmembrane and immunoglobulin domain containing 2)
- VEGFA (vascular endothelial growth factor A)
- WNK1 (WNK lysine deficient protein kinase 1)
- WNT5A (Wnt family member 5A)
- ZC3H12A (zinc finger CCCH-type containing 12A)

Identifier: GO:1904018
Synonyms: up regulation of vasculature development; up-regulation of vasculature development; upregulation of vasculature development
Parent terms: is a positive regulation of developmental process; is a positive regulation of multicellular organismal process; is a regulation of vasculature development
Regulates: positively regulates vasculature development
Child terms with annotated genes: positive regulation of angiogenesis (88)
